Organism: Mus musculus
Source: Enrichr library MGI Mammalian Phenotype Level 4 2024
Set type: genes associated with a phenotype
Resource: http://www.informatics.jax.org/

Genes (10):
Nedd9, Atp11c, Ptprc, Pik3r1, Bcl3, Dock2, Pax5, Tlr8, Zeb1, Ikzf1

Set: Decreased B-1b Cell Number MP:0008170
